Organism: Danio rerio
Source: Alliance of Genome Resources curated wild-type expression (part 1 of 4)
Aspect: zebrafish anatomy

Genes expressed here (1352):
- kiss1ra: (Adult, immunohistochemistry) PMID:31471710
- im:7137180 (im:7137180): (Hatching:Long-pec, RNA in situ); (Pharyngula:High-pec, RNA in situ)
- npm1a: (Pharyngula:Prim-15, RNA in situ); (Hatching:Long-pec, RNA in situ); 5 more
- sema6a: (Larval:Protruding-mouth, RNA in situ) PMID:22330030; (Hatching:Long-pec, RNA in situ) PMID:22330030
- ywhaba: (Pharyngula:Prim-5, RNA in situ) PMID:17127101
- mab21l2: (Segmentation:20-25 somites, RNA in situ); (Hatching:Long-pec, RNA in situ); 9 more
- htr5aa: (Pharyngula:Prim-25, RNA in situ) PMID:27703173; (Hatching:Long-pec, RNA in situ) PMID:27703173
- nsmce4a: (Segmentation:26+ somites, RNA in situ); (Pharyngula:Prim-5, RNA in situ); 3 more
- angpt1: (Juvenile:Days 30-44, RNA in situ) PMID:26108626
- rrm2: (Hatching:Long-pec, RNA in situ); (Pharyngula:High-pec, RNA in situ)
- prom1a: (Hatching:Long-pec, RNA in situ) PMID:20503380; (Pharyngula:Prim-25, RNA in situ) PMID:20503380
- pdia5: (Pharyngula:Prim-5, RNA in situ); (Pharyngula:Prim-25, RNA in situ); 3 more
- slco1c1: (Adult, RNA in situ) PMID:31797746
- xpo4: (Segmentation:20-25 somites, RNA in situ); (Segmentation:26+ somites, RNA in situ); 5 more
- efna2a: (Pharyngula:Prim-5, RNA in situ); (Pharyngula:Prim-5, RNA in situ) PMID:17634100; 6 more
- brd2a: (Pharyngula:High-pec, RNA in situ) PMID:18402692; (Pharyngula:Prim-5, RNA in situ) PMID:18402692
- aqp4: (Adult, RT-PCR) PMID:20853506
- calb2a: (Larval:Day 5, RNA in situ); (Hatching:Long-pec, RNA in situ); 1 more
- hhip: (Pharyngula:High-pec, RNA in situ) PMID:16121254; (Pharyngula:Prim-5, RNA in situ) PMID:16765934; 1 more
- foxo6a: (Larval:Protruding-mouth, RNA in situ) PMID:28154937; (Larval:Day 4, RNA in situ) PMID:28154937
- fscn1a: (Pharyngula:Prim-25, RNA in situ); (Hatching:Long-pec, RNA in situ); 2 more
- septin3: (Hatching:Long-pec, RNA in situ) PMID:28261064; (Larval:Protruding-mouth, RNA in situ) PMID:28261064; 2 more
- slc3a2b (solute carrier family 3 member 2b): (Pharyngula:High-pec, RNA in situ); (Hatching:Long-pec, RNA in situ)
- rpa3 (replication protein A3): (Pharyngula:Prim-25, RNA in situ); (Segmentation:26+ somites, RNA in situ); 5 more
- eif4eb: (Pharyngula:Prim-25, RNA in situ); (Pharyngula:Prim-15, RNA in situ)
- limk2: (Larval:Day 4, RNA in situ) PMID:17300993; (Pharyngula:Prim-5, RNA in situ) PMID:17300993
- phc2a: (Larval:Protruding-mouth, RNA in situ) PMID:29985950
- pcnt: (Pharyngula:Prim-25, RNA in situ); (Pharyngula:Prim-15, RNA in situ)
- pcdh1b: (Larval:Protruding-mouth, RNA in situ) PMID:22001682; (Larval:Day 4, RNA in situ) PMID:22001682; 1 more
- brd2b: (Pharyngula:High-pec, RNA in situ) PMID:18402692
- ppp3cb (protein phosphatase 3, catalytic subunit, beta isozyme): (Larval:Protruding-mouth, RNA in situ) PMID:20652955
- mdm2: (Hatching:Long-pec, RNA in situ) PMID:31492028; (Hatching:Pec-fin, RNA in situ) PMID:31492028; 1 more
- dnajb1b: (Pharyngula:Prim-25, RNA in situ); (Pharyngula:Prim-15, RNA in situ)
- farsb: (Pharyngula:Prim-15, RNA in situ); (Segmentation:20-25 somites, RNA in situ); 5 more
- fgf19: (Pharyngula:Prim-5, RNA in situ) PMID:16256099
- puf60a: (Pharyngula:Prim-25, RNA in situ)
- sb:cb172: (Pharyngula:Prim-25, RNA in situ); (Pharyngula:Prim-15, RNA in situ)
- hk2: (Segmentation:20-25 somites, RNA in situ); (Pharyngula:Prim-5, RNA in situ); 5 more
- c1qbp: (Pharyngula:Prim-5, RNA in situ); (Pharyngula:High-pec, RNA in situ); 5 more
- pcdh18b: (Pharyngula:High-pec, RNA in situ) PMID:18415941
- etfa: (Hatching:Long-pec, RNA in situ); (Segmentation:26+ somites, RNA in situ); 5 more
- lars1b: (Hatching:Long-pec, RNA in situ); (Pharyngula:Prim-5, RNA in situ); 5 more
- gins3: (Segmentation:26+ somites, RNA in situ); (Pharyngula:Prim-15, RNA in situ); 5 more
- mybl2b: (Pharyngula:Prim-25, RNA in situ) PMID:38850245
- im:7136258: (Pharyngula:Prim-15, RNA in situ); (Pharyngula:Prim-25, RNA in situ)
- celsr1a: (Juvenile:Days 30-44, RNA in situ) PMID:35213071
- mych: (Pharyngula:Prim-5, RNA in situ) PMID:17553562; (Pharyngula:Prim-5, RNA in situ) PMID:23684812; 2 more
- slmapb: (Larval:Day 5, RNA in situ); (Pharyngula:Prim-25, RNA in situ); 1 more
- ahr2: (Pharyngula:Prim-5, RNA in situ) PMID:12151636
- dachd: (Hatching:Long-pec, RNA in situ); (Pharyngula:Prim-15, RNA in situ); 2 more
- rrp1: (Segmentation:26+ somites, RNA in situ); (Pharyngula:Prim-5, RNA in situ); 5 more
- eif4a2: (Pharyngula:Prim-5, RNA in situ); (Segmentation:20-25 somites, RNA in situ); 4 more
- hdlbpa: (Segmentation:20-25 somites, RNA in situ); (Pharyngula:Prim-5, RNA in situ); 3 more
- arhgef1: (Pharyngula:Prim-25, RNA in situ); (Hatching:Long-pec, RNA in situ); 2 more
- sb:cb592: (Segmentation:20-25 somites, RNA in situ); (Segmentation:26+ somites, RNA in situ); 1 more
- slc16a1b: (Segmentation:20-25 somites, RNA in situ); (Pharyngula:Prim-25, RNA in situ); 5 more
- prnprs3: (Larval:Days 7-13, RNA in situ) PMID:15654888; (Larval:Days 14-20, RNA in situ) PMID:15654888
- smo: (Pharyngula:Prim-5, RNA in situ) PMID:11493557; (Hatching:Long-pec, RNA in situ) PMID:11566855
- hapln3: (Hatching:Long-pec, RNA in situ) PMID:23293587
- strn3: (Larval:Protruding-mouth, RNA in situ) PMID:35737712
- manf: (Adult, immunohistochemistry) PMID:22898306
- adra2da: (Adult, RNA in situ) PMID:16000146
- nr1d4b: (Pharyngula:High-pec, RNA in situ); (Hatching:Long-pec, RNA in situ); 1 more
- nfia: (Hatching:Long-pec, RNA in situ); (Pharyngula:Prim-25, RNA in situ)
- sema3aa: (Pharyngula:Prim-15, RNA in situ) PMID:17879313; (Hatching:Long-pec, RNA in situ) PMID:17879313; 1 more
- ndufv1: (Segmentation:20-25 somites, RNA in situ); (Pharyngula:Prim-5, RNA in situ); 5 more
- aldob: (Pharyngula:Prim-15, RNA in situ); (Segmentation:26+ somites, RNA in situ); 3 more
- hspa9: (Segmentation:20-25 somites, RNA in situ); (Pharyngula:Prim-25, RNA in situ); 5 more
- st8sia6: (Hatching:Long-pec, RNA in situ) PMID:30709055
- cox6a1: (Pharyngula:Prim-25, RNA in situ); (Segmentation:26+ somites, RNA in situ); 5 more
- timm10: (Hatching:Long-pec, RNA in situ); (Pharyngula:Prim-5, RNA in situ); 5 more
- ldhba: (Segmentation:20-25 somites, RNA in situ); (Segmentation:26+ somites, RNA in situ); 3 more
- gabbr1a: (Adult, RT-PCR) PMID:27453477
- gpt2: (Pharyngula:Prim-15, RNA in situ); (Pharyngula:High-pec, RNA in situ); 2 more
- pdlim4: (Pharyngula:Prim-5, RNA in situ) PMID:17045553
- nr1d2b: (Larval:Day 5, RNA in situ); (Hatching:Long-pec, RNA in situ) PMID:17997606; 1 more
- efna5a: (Segmentation:20-25 somites, RNA in situ); (Pharyngula:Prim-5, RNA in situ) PMID:18327763; 10 more
- anos1a: (Adult, RNA in situ) PMID:22472058; (Larval:Protruding-mouth, RNA in situ) PMID:10585565
- ipo9: (Pharyngula:Prim-15, RNA in situ); (Hatching:Long-pec, RNA in situ); 2 more
- grm8b: (Adult, RNA in situ) PMID:35769333; (Larval:Day 5, RNA in situ) PMID:23047810; 2 more
- mcm5: (Larval:Protruding-mouth, RNA in situ) PMID:16721065
- arnt2: (Pharyngula:Prim-5, RNA in situ) PMID:12151636
- hprt1: (Pharyngula:Prim-5, RNA in situ)
- fat2: (Adult, RNA in situ) PMID:27615194
- wu:fb39a06: (Larval:Day 5, RNA in situ)
- nsd2: (Pharyngula:High-pec, RNA in situ); (Pharyngula:Prim-15, RNA in situ); 2 more
- mthfd1b: (Hatching:Long-pec, RNA in situ); (Pharyngula:Prim-25, RNA in situ); 5 more
- cry5: (Larval:Day 5, RNA in situ) PMID:25601102
- grin2bb: (Adult, mass spec) PMID:40664506
- lzic: (Pharyngula:Prim-5, RNA in situ) PMID:15932753
- dscc1: (Pharyngula:Prim-5, RNA in situ); (Segmentation:26+ somites, RNA in situ); 5 more
- dpm2 (dolichyl-phosphate mannosyltransferase subunit 2, regulatory): (Pharyngula:Prim-5, RNA in situ) PMID:27291147
- ppm1g: (Pharyngula:Prim-25, RNA in situ); (Segmentation:20-25 somites, RNA in situ); 5 more
- kdm7ab: (Hatching:Long-pec, RNA in situ) PMID:20194436
- gdnfa: (Adult, immunohistochemistry) PMID:18072082
- ntmt1: (Pharyngula:Prim-25, RNA in situ); (Pharyngula:Prim-15, RNA in situ)
- aurkb (aurora kinase B): (Pharyngula:Prim-25, RNA in situ) PMID:38850245
- kcnn2: (Pharyngula:Prim-5, RNA in situ) PMID:33728688
- rps2: (Larval:Day 5, RNA in situ); (Hatching:Long-pec, RNA in situ); 2 more
- srm: (Pharyngula:Prim-5, RNA in situ)
- erbb4a (erb-b2 receptor tyrosine kinase 4a): (Pharyngula:Prim-25, RNA in situ) PMID:26001123
- dmbx1b: (Pharyngula:High-pec, RNA in situ); (Larval:Day 5, RNA in situ); 3 more
- ppp1r13ba: (Segmentation:20-25 somites, RNA in situ); (Segmentation:26+ somites, RNA in situ); 1 more
- gatd3: (Segmentation:26+ somites, RNA in situ); (Pharyngula:Prim-15, RNA in situ); 4 more
- otulina: (Segmentation:20-25 somites, RNA in situ); (Pharyngula:Prim-25, RNA in situ); 3 more
- neurod1: (Pharyngula:Prim-15, RNA in situ) PMID:9733104; (Adult, RNA in situ) PMID:27615194; 5 more
- mlnl: (Adult, RT-PCR) PMID:23500008
- tiparp: (Pharyngula:Prim-5, RNA in situ); (Segmentation:20-25 somites, RNA in situ); 1 more
- her4.5: (Pharyngula:Prim-15, RNA in situ); (Pharyngula:Prim-25, RNA in situ)
- sb:eu285: (Pharyngula:Prim-5, RNA in situ); (Segmentation:26+ somites, RNA in situ); 5 more
- pafah1b1b: (Larval:Protruding-mouth, RNA in situ) PMID:19822223
- sb:cb597: (Hatching:Long-pec, RNA in situ); (Pharyngula:High-pec, RNA in situ); 3 more
- grm1a: (Adult, RNA in situ) PMID:23047810; (Adult, RNA in situ) PMID:27615194
- atp5pd: (Hatching:Long-pec, RNA in situ); (Pharyngula:Prim-25, RNA in situ); 3 more
- hspbp1: (Pharyngula:Prim-5, RNA in situ)
- nherf1a: (Segmentation:26+ somites, RNA in situ); (Segmentation:20-25 somites, RNA in situ); 3 more
- id2a: (Pharyngula:High-pec, RNA in situ); (Adult, RNA in situ) PMID:26107416; 2 more
- ephb4b: (Segmentation:20-25 somites, RNA in situ); (Segmentation:26+ somites, RNA in situ); 1 more
- neflb: (Larval:Protruding-mouth, RNA in situ) PMID:30569449; (Hatching:Long-pec, RNA in situ) PMID:30569449; 1 more
- sst1.2: (Adult, RT-PCR) PMID:20472043
- cluha: (Segmentation:20-25 somites, RNA in situ); (Pharyngula:Prim-15, RNA in situ); 5 more
- prkcab (protein kinase C, alpha, b): (Larval:Protruding-mouth, RNA in situ) PMID:29341136; (Larval:Day 5, RNA in situ) PMID:29341136
- ccnjl: (Pharyngula:Prim-15, RNA in situ); (Pharyngula:Prim-25, RNA in situ); 2 more
- dbx1b: (Pharyngula:High-pec, RNA in situ); (Pharyngula:Prim-25, RNA in situ); 5 more
- sgca (sarcoglycan, alpha): (Segmentation:20-25 somites, RNA in situ); (Pharyngula:Prim-15, RNA in situ); 5 more
- surf6: (Segmentation:20-25 somites, RNA in situ); (Pharyngula:Prim-25, RNA in situ); 3 more
- il1rapl1a (interleukin 1 receptor accessory protein like 1a): (Hatching:Pec-fin, RNA in situ) PMID:18657618
- ppp1r1b: (Larval:Protruding-mouth, immunohistochemistry) PMID:27540357; (Larval:Days 7-13, immunohistochemistry) PMID:27540357; 2 more
- msrb1a: (Pharyngula:Prim-5, RNA in situ); (Segmentation:20-25 somites, RNA in situ); 1 more
- rtn3: (Larval:Day 5, RNA in situ)
- tfap2e: (Pharyngula:Prim-25, RNA in situ) PMID:20862309
- etv5a: (Segmentation:26+ somites, RNA in situ); (Pharyngula:Prim-15, RNA in situ); 3 more
- prdm12b: (Pharyngula:High-pec, RNA in situ); (Hatching:Long-pec, RNA in situ)
- fmnl1b: (Hatching:Long-pec, RNA in situ) PMID:23072729
- alcamb: (Pharyngula:Prim-15, RNA in situ); (Pharyngula:Prim-25, RNA in situ)
- kirrel2: (Larval:Day 5, RNA in situ) PMID:22099175
- lin9: (Hatching:Long-pec, RNA in situ) PMID:19278998; (Pharyngula:Prim-5, RNA in situ) PMID:19278998
- casp3b: (Hatching:Long-pec, RNA in situ) PMID:31492028; (Hatching:Pec-fin, RNA in situ) PMID:31492028; 1 more
- pitpnc1a: (Adult, RNA in situ) PMID:30089250
- skp2: (Pharyngula:Prim-5, RNA in situ); (Segmentation:20-25 somites, RNA in situ); 1 more
- tor1: (Adult, immunohistochemistry) PMID:23028827
- csnk1e: (Pharyngula:Prim-5, RNA in situ) PMID:18064361
- creld2: (Segmentation:20-25 somites, RNA in situ); (Segmentation:26+ somites, RNA in situ); 1 more
- sox11b: (Pharyngula:Prim-5, RNA in situ) PMID:10741422; (Hatching:Long-pec, RNA in situ) PMID:10741422
- ntf3: (Larval:Day 4, RNA in situ) PMID:26076409
- pds5b (PDS5 cohesin associated factor B): (Pharyngula:Prim-5, RNA in situ) PMID:19723591
- prkcbb: (Larval:Day 5, RNA in situ) PMID:29341136; (Larval:Protruding-mouth, RNA in situ) PMID:29341136
- rplp0: (Larval:Protruding-mouth, RNA in situ)
- pomt2: (Pharyngula:Prim-15, RNA in situ) PMID:18632251
- acy3.2: (Pharyngula:Prim-5, RNA in situ)
- tac1: (Adult, RNA in situ) PMID:22430310
- igsf9b: (Pharyngula:High-pec, RNA in situ); (Hatching:Long-pec, RNA in situ)
- septin5a: (Hatching:Long-pec, RNA in situ) PMID:28261064; (Adult, RNA in situ) PMID:28261064; 1 more
- hdlbpb: (Larval:Protruding-mouth, RNA in situ)
- rarab: (Pharyngula:High-pec, RNA in situ); (Pharyngula:Prim-25, RNA in situ); 3 more
- nap1l1: (Hatching:Long-pec, RNA in situ); (Hatching:Long-pec, RNA in situ) PMID:31669493; 7 more
- esrrga: (Hatching:Long-pec, RNA in situ); (Larval:Protruding-mouth, RNA in situ); 1 more
- dnajc9: (Hatching:Long-pec, RNA in situ); (Pharyngula:Prim-15, RNA in situ); 2 more
- krcp: (Larval:Protruding-mouth, RNA in situ) PMID:25059688
- id1: (Adult, RNA in situ) PMID:26107416
- gpia: (Larval:Protruding-mouth, RNA in situ) PMID:19166981
- gata2a: (Pharyngula:High-pec, RNA in situ); (Pharyngula:Prim-25, RNA in situ); 2 more
- grm6a: (Larval:Day 5, RNA in situ) PMID:23047810; (Larval:Day 5, RNA in situ) PMID:22523578; 1 more
- hif1ab: (Larval:Day 6, RNA in situ) PMID:16997637
- dtl: (Pharyngula:Prim-25, RNA in situ); (Hatching:Long-pec, RNA in situ); 2 more
- celsr1b (cadherin EGF LAG seven-pass G-type receptor 1b): (Hatching:Long-pec, RNA in situ) PMID:35213071; (Juvenile:Days 30-44, RNA in situ) PMID:35213071; 4 more
- pdlim1: (Pharyngula:Prim-15, RNA in situ) PMID:17045553; (Hatching:Long-pec, RNA in situ) PMID:17045553
- setb: (Larval:Protruding-mouth, RNA in situ); (Hatching:Long-pec, RNA in situ)
- rab3c: (Hatching:Long-pec, RNA in situ); (Pharyngula:Prim-25, RNA in situ); 5 more
- lima1a: (Hatching:Long-pec, RNA in situ); (Pharyngula:High-pec, RNA in situ); 2 more
- aldh4a1: (Pharyngula:Prim-25, RNA in situ); (Segmentation:26+ somites, RNA in situ); 3 more
- ywhaz (tyrosine 3-monooxygenase/tryptophan 5-monooxygenase activation protein, zeta polypeptide): (Hatching:Long-pec, RNA in situ); (Pharyngula:High-pec, RNA in situ)
- fen1: (Hatching:Long-pec, RNA in situ); (Pharyngula:Prim-15, RNA in situ); 2 more
- aifm1: (Pharyngula:High-pec, RNA in situ); (Pharyngula:Prim-15, RNA in situ); 5 more
- im:7142864: (Pharyngula:High-pec, RNA in situ); (Pharyngula:Prim-15, RNA in situ); 5 more
- jag1a: (Pharyngula:Prim-15, RNA in situ); (Pharyngula:Prim-25, RNA in situ); 2 more
- meis2b: (Hatching:Long-pec, RNA in situ) PMID:20108322
- sox5: (Hatching:Long-pec, RNA in situ); (Pharyngula:High-pec, RNA in situ)
- id:ibd1072: (Pharyngula:Prim-5, RNA in situ)
- slc6a6b: (Pharyngula:Prim-15, RNA in situ) PMID:18407297; (Pharyngula:High-pec, RNA in situ) PMID:18407297
- zic5: (Pharyngula:Prim-5, RNA in situ) PMID:17215296
- ccdc137: (Pharyngula:Prim-5, RNA in situ)
- txnrd3: (Pharyngula:Prim-25, RNA in situ); (Hatching:Long-pec, RNA in situ); 2 more
- ctps1a: (Pharyngula:Prim-25, RNA in situ); (Hatching:Long-pec, RNA in situ); 5 more
- inaa: (Larval:Protruding-mouth, immunohistochemistry) PMID:30387501; (Larval:Days 14-20, immunohistochemistry) PMID:30387501; 4 more
- gapdhs: (Segmentation:20-25 somites, RNA in situ); (Pharyngula:Prim-5, RNA in situ); 3 more
- mfge8a: (Hatching:Long-pec, RNA in situ) PMID:36785975; (Larval:Day 5, RNA in situ) PMID:36785975; 2 more
- pmpca: (Pharyngula:Prim-15, RNA in situ); (Hatching:Long-pec, RNA in situ); 5 more
- opa3: (Larval:Protruding-mouth, RNA in situ) PMID:20627962
- gabrg2: (Adult, RT-PCR) PMID:27453477
- sox2: (Adult, immunohistochemistry) PMID:28589698; (Pharyngula:Prim-15, RNA in situ); 2 more
- plpp7a: (Pharyngula:Prim-25, RNA in situ); (Pharyngula:High-pec, RNA in situ); 2 more
- rest: (Pharyngula:High-pec, RNA in situ) PMID:20122919
- gli2b: (Pharyngula:Prim-5, RNA in situ) PMID:15614761
- wls: (Hatching:Long-pec, RNA in situ) PMID:20652957
- has3: (Pharyngula:Prim-15, RNA in situ); (Pharyngula:High-pec, RNA in situ); 2 more
- dacha: (Hatching:Long-pec, RNA in situ) PMID:11850192
- adcyap1b: (Pharyngula:High-pec, RNA in situ); (Hatching:Long-pec, RNA in situ); 5 more
- mid1ip1b: (Segmentation:26+ somites, RNA in situ); (Pharyngula:Prim-5, RNA in situ); 1 more
- chek2: (Hatching:Long-pec, RNA in situ) PMID:18287205; (Pharyngula:Prim-15, RNA in situ) PMID:18287205
- trim8b: (Larval:Protruding-mouth, RNA in situ) PMID:23118857; (Hatching:Long-pec, RNA in situ) PMID:23118857
- atp1a1a.4: (Hatching:Long-pec, RNA in situ); (Pharyngula:High-pec, RNA in situ); 2 more
- calm2b: (Pharyngula:Prim-25, RNA in situ); (Pharyngula:Prim-15, RNA in situ)
- myclb: (Hatching:Long-pec, RNA in situ) PMID:17553562; (Pharyngula:Prim-5, RNA in situ) PMID:17553562; 1 more
- oprd1b: (Larval:Day 5, immunohistochemistry) PMID:29301275; (Adult, RNA in situ) PMID:17170080; 2 more
- rars1: (Larval:Day 4, RNA in situ) PMID:34872004; (Hatching:Long-pec, RNA in situ) PMID:34872004; 5 more
- rhbdl3: (Pharyngula:High-pec, RNA in situ); (Hatching:Long-pec, RNA in situ)
- myt1a: (Pharyngula:Prim-25, RNA in situ) PMID:38850245
- gad2: (Adult, RT-PCR) PMID:27453477
- plxna4: (Pharyngula:Prim-25, RNA in situ) PMID:29107805
- ipo5: (Pharyngula:High-pec, RNA in situ); (Segmentation:20-25 somites, RNA in situ); 5 more
- lef1: (Pharyngula:Prim-25, RNA in situ) PMID:18950487; (Hatching:Long-pec, RNA in situ) PMID:24503721; 2 more
- mrpl47: (Pharyngula:Prim-5, RNA in situ)
- aldoaa: (Segmentation:20-25 somites, RNA in situ); (Hatching:Long-pec, RNA in situ); 4 more
- her2: (Hatching:Long-pec, RNA in situ) PMID:25446033
- ddx21: (Hatching:Long-pec, RNA in situ); (Pharyngula:High-pec, RNA in situ); 3 more
- cbln12: (Adult, RNA in situ) PMID:27615194
- trpc1 (transient receptor potential cation channel, subfamily C, member 1): (Larval:Protruding-mouth, RNA in situ) PMID:24038627; (Larval:Day 5, RNA in situ) PMID:24038627
- coro1ca: (Segmentation:26+ somites, RNA in situ); (Pharyngula:Prim-5, RNA in situ); 3 more
- slbp: (Hatching:Long-pec, RNA in situ) PMID:25106852; (Hatching:Long-pec, RNA in situ); 7 more
- pdss1: (Pharyngula:Prim-15, RNA in situ); (Hatching:Long-pec, RNA in situ); 5 more
- dhfr: (Pharyngula:Prim-5, RNA in situ); (Pharyngula:Prim-25, RNA in situ); 5 more
- gdf11 (growth differentiation factor 11): (Pharyngula:Prim-5, RNA in situ) PMID:18367159
- panx1b: (Adult, RT-PCR) PMID:24194896; (Larval:Day 6, immunohistochemistry) PMID:35585187
- slc12a5b: (Adult, RT-PCR) PMID:27453477
- ikzf5: (Larval:Protruding-mouth, RNA in situ) PMID:23499657
- eef1a1l1: (Larval:Day 5, RNA in situ)
- mpped2: (Pharyngula:High-pec, RNA in situ); (Hatching:Long-pec, RNA in situ)
- olfm2a: (Hatching:Pec-fin, RNA in situ) PMID:18037275; (Hatching:Long-pec, RNA in situ) PMID:18037275; 2 more
- rxraa: (Larval:Protruding-mouth, RNA in situ); (Pharyngula:High-pec, RNA in situ); 3 more
- gap43: (Pharyngula:Prim-25, RNA in situ); (Segmentation:26+ somites, RNA in situ); 7 more
- fkbp3: (Pharyngula:High-pec, RNA in situ); (Pharyngula:Prim-15, RNA in situ); 5 more
- mrps35: (Pharyngula:Prim-25, RNA in situ); (Hatching:Long-pec, RNA in situ); 5 more
- eftud2: (Larval:Protruding-mouth, RNA in situ) PMID:26118977; (Hatching:Long-pec, RNA in situ) PMID:26118977
- capn5a: (Pharyngula:Prim-5, RNA in situ) PMID:30029251
- nolc1: (Larval:Protruding-mouth, RNA in situ) PMID:22295061; (Hatching:Long-pec, RNA in situ) PMID:22295061
- aldh6a1 (aldehyde dehydrogenase 6 family, member A1): (Pharyngula:Prim-25, RNA in situ); (Segmentation:26+ somites, RNA in situ); 5 more
- etv1: (Hatching:Long-pec, RNA in situ) PMID:16516559; (Larval:Protruding-mouth, RNA in situ) PMID:16516559; 1 more
- pax6b: (Pharyngula:Prim-5, RNA in situ) PMID:18282108; (Pharyngula:High-pec, RNA in situ); 1 more
- lgals3bp.1: (Larval:Day 5, RNA in situ) PMID:36285351; (Larval:Protruding-mouth, RNA in situ) PMID:36285351
- neo1a: (Hatching:Long-pec, RNA in situ) PMID:22214306; (Pharyngula:Prim-25, RNA in situ) PMID:12351191
- myca: (Pharyngula:Prim-5, RNA in situ); (Pharyngula:Prim-5, RNA in situ) PMID:17471504; 15 more
- wu:fb74g02: (Pharyngula:Prim-5, RNA in situ)
- gja1b: (Hatching:Long-pec, RNA in situ); (Larval:Day 5, RNA in situ) PMID:15895415
- hsd17b12a: (Segmentation:20-25 somites, RNA in situ); (Pharyngula:Prim-15, RNA in situ); 3 more
- pax7a: (Pharyngula:Prim-5, RNA in situ) PMID:18665394; (Pharyngula:Prim-5, RNA in situ) PMID:25357195
- nlgn3b: (Adult, RNA in situ) PMID:20063411; (Hatching:Long-pec, RNA in situ) PMID:20063411
- eprs1: (Larval:Protruding-mouth, RNA in situ) PMID:34872004; (Hatching:Long-pec, RNA in situ) PMID:34872004; 2 more
- rorab: (Pharyngula:High-pec, RNA in situ); (Pharyngula:Prim-15, RNA in situ); 12 more
- cadm2b (cell adhesion molecule 2b): (Hatching:Long-pec, RNA in situ) PMID:18095341
- or109-6: (Larval:Days 7-13, RNA in situ) PMID:36944644; (Adult, RNA in situ) PMID:36944644
- khdrbs3 (KH RNA binding domain containing, signal transduction associated 3): (Larval:Protruding-mouth, RNA in situ) PMID:29354154
- utp4: (Segmentation:26+ somites, RNA in situ); (Pharyngula:Prim-15, RNA in situ); 3 more
- pvalb7: (Adult, RNA in situ) PMID:27615194
- adgrl3.2: (Hatching:Long-pec, RNA in situ) PMID:22508465
- hrh1: (Larval:Day 5, RNA in situ) PMID:37474883; (Larval:Days 7-13, RNA in situ) PMID:37474883
- msh2: (Segmentation:20-25 somites, RNA in situ); (Segmentation:26+ somites, RNA in situ); 5 more
- jpt2: (Pharyngula:High-pec, RNA in situ); (Hatching:Long-pec, RNA in situ)
- pccb: (Segmentation:26+ somites, RNA in situ); (Pharyngula:High-pec, RNA in situ); 5 more
- pitx2: (Segmentation:20-25 somites, RNA in situ) PMID:18486365; (Hatching:Pec-fin, RNA in situ) PMID:18486365; 7 more
- scarb2a: (Pharyngula:Prim-5, RNA in situ); (Segmentation:20-25 somites, RNA in situ); 1 more
- hadhaa: (Segmentation:20-25 somites, RNA in situ); (Pharyngula:Prim-15, RNA in situ); 3 more
- bicra: (Pharyngula:Prim-25, RNA in situ); (Pharyngula:Prim-15, RNA in situ); 2 more
- suclg1: (Pharyngula:Prim-25, RNA in situ); (Pharyngula:Prim-15, RNA in situ); 3 more
- noc4l: (Segmentation:20-25 somites, RNA in situ); (Segmentation:26+ somites, RNA in situ); 4 more
- brf1a: (Pharyngula:Prim-15, RNA in situ); (Hatching:Long-pec, RNA in situ); 2 more
- atp1a1a.1: (Hatching:Long-pec, RNA in situ); (Pharyngula:Prim-5, RNA in situ); 5 more
- dhtkd1: (Segmentation:26+ somites, RNA in situ); (Pharyngula:Prim-15, RNA in situ); 5 more
- drd2l: (Hatching:Long-pec, RNA in situ) PMID:15188433
- efna5b: (Pharyngula:Prim-5, RNA in situ) PMID:18368050; (Pharyngula:Prim-5, RNA in situ) PMID:18327763
- tpst1: (Segmentation:26+ somites, RNA in situ); (Segmentation:20-25 somites, RNA in situ); 3 more
- eya3: (Pharyngula:Prim-5, RNA in situ) PMID:19102749
- im:7145019: (Hatching:Long-pec, RNA in situ); (Pharyngula:Prim-15, RNA in situ); 2 more
- cad: (Pharyngula:Prim-25, RNA in situ); (Pharyngula:Prim-15, RNA in situ); 6 more
- bsk146: (Larval:Protruding-mouth, RNA in situ) PMID:16403448
- ttc27: (Hatching:Long-pec, RNA in situ); (Pharyngula:High-pec, RNA in situ); 5 more
- nlgn1 (neuroligin 1): (Adult, RNA in situ) PMID:20063411; (Hatching:Long-pec, RNA in situ) PMID:20063411
- tenm4 (teneurin transmembrane protein 4): (Larval:Protruding-mouth, RNA in situ) PMID:30914911; (Larval:Day 5, RNA in situ) PMID:30914911; 2 more
- hcn2b: (Adult, RNA in situ) PMID:40962048
- fkrp: (Pharyngula:Prim-15, RNA in situ) PMID:18632251
- timcc: (Pharyngula:Prim-5, RNA in situ); (Hatching:Long-pec, RNA in situ); 5 more
- pcdh19: (Larval:Day 4, RNA in situ) PMID:26598617; (Pharyngula:Prim-5, RNA in situ) PMID:19757381; 4 more
- lgi1b (leucine rich glioma inactivated 1b): (Hatching:Long-pec, RNA in situ) PMID:16014869
- bub1bb: (Hatching:Long-pec, RNA in situ); (Pharyngula:High-pec, RNA in situ)
- eif4e2: (Pharyngula:Prim-5, RNA in situ)
- shmt1: (Segmentation:20-25 somites, RNA in situ); (Pharyngula:Prim-15, RNA in situ); 5 more
- khdrbs1b: (Pharyngula:High-pec, RNA in situ); (Pharyngula:Prim-25, RNA in situ); 3 more
- gadd45aa: (Hatching:Pec-fin, RNA in situ) PMID:31492028; (Larval:Protruding-mouth, RNA in situ) PMID:31492028; 1 more
- otx1 (orthodenticle homeobox 1): (Hatching:Long-pec, RNA in situ); (Pharyngula:Prim-5, RNA in situ); 6 more
- grwd1: (Pharyngula:Prim-5, RNA in situ); (Segmentation:26+ somites, RNA in situ); 5 more
- slc1a1: (Adult, RT-PCR) PMID:19941938
- tfb2m: (Segmentation:20-25 somites, RNA in situ); (Segmentation:26+ somites, RNA in situ); 3 more
- ndufb10: (Pharyngula:Prim-5, RNA in situ); (Pharyngula:High-pec, RNA in situ); 5 more
- plp1a: (Juvenile:Days 30-44, RNA in situ) PMID:20692250; (Larval:Days 21-29, RNA in situ) PMID:16289898; 2 more
- ppan: (Pharyngula:Prim-15, RNA in situ); (Pharyngula:Prim-25, RNA in situ); 5 more
- aldh18a1: (Segmentation:20-25 somites, RNA in situ); (Pharyngula:High-pec, RNA in situ); 6 more
- adi1: (Pharyngula:Prim-5, RNA in situ); (Pharyngula:Prim-15, RNA in situ); 5 more
- scn1laa: (Larval:Protruding-mouth, RNA in situ) PMID:24002024
- grin2ba: (Adult, mass spec) PMID:40664506
- nipsnap3a: (Segmentation:26+ somites, RNA in situ); (Pharyngula:Prim-15, RNA in situ); 5 more
- wdhd1: (Pharyngula:Prim-25, RNA in situ) PMID:38850245
- atxn7: (Larval:Day 5, RNA in situ) PMID:23226359
- atp1b3a: (Segmentation:26+ somites, RNA in situ); (Pharyngula:Prim-5, RNA in situ); 1 more
- prkacba: (Hatching:Long-pec, RNA in situ) PMID:30468770; (Larval:Protruding-mouth, RNA in situ) PMID:30468770
- dnttip2: (Pharyngula:High-pec, RNA in situ); (Segmentation:26+ somites, RNA in situ); 5 more
- glo1: (Segmentation:26+ somites, RNA in situ); (Pharyngula:High-pec, RNA in situ); 5 more
- tars1: (Pharyngula:Prim-15, RNA in situ); (Hatching:Long-pec, RNA in situ); 5 more
- slc25a16: (Pharyngula:Prim-5, RNA in situ); (Segmentation:20-25 somites, RNA in situ); 1 more
- efnb2a (ephrin B2a): (Larval:Protruding-mouth, RNA in situ) PMID:17507550; (Hatching:Long-pec, RNA in situ) PMID:17507550; 1 more
- elf3: (Larval:Protruding-mouth, RNA in situ) PMID:36383615
- mars1: (Hatching:Long-pec, RNA in situ) PMID:34872004; (Pharyngula:Prim-5, RNA in situ) PMID:34872004; 2 more
- pbdc1: (Segmentation:20-25 somites, RNA in situ); (Pharyngula:High-pec, RNA in situ); 5 more
- nr2f2: (Pharyngula:High-pec, RNA in situ); (Pharyngula:Prim-5, RNA in situ); 8 more
- fbrsl1: (Hatching:Long-pec, RNA in situ) PMID:28626003
- tnksb: (Larval:Day 5, RNA in situ) PMID:26169937
- sb:cb846: (Pharyngula:Prim-25, RNA in situ); (Pharyngula:Prim-5, RNA in situ); 3 more
- hey2: (Pharyngula:Prim-15, RNA in situ); (Pharyngula:Prim-25, RNA in situ); 5 more
- scn1lab: (Larval:Protruding-mouth, RNA in situ) PMID:24002024
- mex3a: (Larval:Protruding-mouth, RNA in situ) PMID:25059688
- arrb2b: (Pharyngula:Prim-5, RNA in situ); (Segmentation:26+ somites, RNA in situ); 5 more
- sst1.1: (Larval:Day 5, RNA in situ); (Pharyngula:High-pec, RNA in situ); 2 more
- pdcd4a: (Pharyngula:Prim-25, RNA in situ); (Pharyngula:Prim-15, RNA in situ)
- ddx27: (Pharyngula:High-pec, RNA in situ); (Pharyngula:Prim-15, RNA in situ); 5 more
- cdon: (Pharyngula:Prim-15, RNA in situ); (Pharyngula:High-pec, RNA in situ); 2 more
- nectin1b: (Larval:Protruding-mouth, RNA in situ) PMID:19097185; (Larval:Day 5, RNA in situ) PMID:19097185
- smc2: (Hatching:Long-pec, RNA in situ) PMID:19723591; (Larval:Protruding-mouth, RNA in situ) PMID:19723591; 1 more
- gabra1: (Adult, RT-PCR) PMID:27453477; (Larval:Protruding-mouth, RNA in situ) PMID:20943912; 1 more
- ezh2: (Larval:Day 4, RNA in situ) PMID:28887218; (Hatching:Long-pec, RNA in situ) PMID:27145952; 10 more
- foxj1a: (Pharyngula:Prim-5, RNA in situ) PMID:19284996
- tomm20a: (Pharyngula:Prim-5, RNA in situ); (Hatching:Long-pec, RNA in situ); 5 more
- eif2s1b: (Pharyngula:Prim-25, RNA in situ); (Hatching:Long-pec, RNA in situ); 2 more
- dpysl5a: (Pharyngula:Prim-5, RNA in situ) PMID:15922676
- mapk3: (Pharyngula:Prim-5, RNA in situ) PMID:16774848; (Hatching:Long-pec, RNA in situ) PMID:16774848
- scpep1: (Pharyngula:High-pec, RNA in situ); (Hatching:Long-pec, RNA in situ)
- zgc:77225: (Segmentation:20-25 somites, RNA in situ); (Pharyngula:Prim-15, RNA in situ); 3 more
- cadm3: (Segmentation:26+ somites, RNA in situ); (Pharyngula:Prim-5, RNA in situ); 5 more
- sb:cb11: (Hatching:Long-pec, RNA in situ); (Segmentation:26+ somites, RNA in situ); 5 more
- farsa: (Pharyngula:Prim-5, RNA in situ) PMID:34872004; (Hatching:Long-pec, RNA in situ) PMID:34872004
- cdk5rap3: (Larval:Day 5, RNA in situ) PMID:21523853; (Larval:Day 4, RNA in situ) PMID:21523853
- spout1: (Hatching:Long-pec, RNA in situ); (Pharyngula:Prim-25, RNA in situ); 5 more
- id:ibd2009: (Pharyngula:Prim-5, RNA in situ)
- lap3: (Pharyngula:Prim-25, RNA in situ); (Pharyngula:High-pec, RNA in situ); 5 more
- im:6901619: (Pharyngula:Prim-25, RNA in situ); (Pharyngula:Prim-15, RNA in situ); 3 more
- lmbrd2a: (Segmentation:26+ somites, RNA in situ); (Segmentation:20-25 somites, RNA in situ); 1 more
- aars1: (Hatching:Long-pec, RNA in situ) PMID:34872004; (Pharyngula:Prim-5, RNA in situ) PMID:34872004; 2 more
- slc1a6: (Adult, RT-PCR) PMID:19941938
- dnajc5aa: (Hatching:Long-pec, RNA in situ); (Pharyngula:High-pec, RNA in situ)
- foxo4: (Larval:Protruding-mouth, RNA in situ) PMID:28154937; (Larval:Day 4, RNA in situ) PMID:28154937; 3 more
- slc29a1a: (Pharyngula:High-pec, RNA in situ); (Hatching:Long-pec, RNA in situ)
- gclm: (Larval:Protruding-mouth, RNA in situ) PMID:23458150
- atp5po: (Pharyngula:Prim-25, RNA in situ); (Segmentation:26+ somites, RNA in situ); 5 more

Structure: optic tectum
Multi-tissue structure that is the dorsal part of the midbrain and develops from the alar plate and is the most complex layered structure in the zebrafish brain.
Identifier: ZFA:0000445
Synonyms: dorsal midbrain; mesencephalic tectum; tectal lobe; tectum; tectum opticum
Parent terms: is a anatomical entity; is a multi-tissue structure; part of midbrain
Child terms with annotated genes: central zone of the optic tectum (1); deep white zone (6); periventricular grey zone (163); intertectal commissure (3); superficial grey and white zone (2); tectal neuropile (18)
